Holliday junction resolvase complex
Gallus gallus, Gene Ontology annotations

An endodeoxyribonuclease complex that resolves the 4-way DNA intermediates of a Holliday junction into two separate duplex DNA molecules. Can be branch-migration associated.

Identifier: GO:0048476
Synonyms: resolvasome
Parent terms: is a endodeoxyribonuclease complex
Aspect: cellular component
Evidence codes: IBA biological aspect of ancestor; IEA electronic annotation

Genes annotated directly (3):
- SLX4 (SLX4 structure-specific endonuclease subunit homolog): colocalizes with, IEA
- EME1 (essential meiotic structure-specific endonuclease 1): part of, IEA; IBA
- EME2 (essential meiotic structure-specific endonuclease subunit 2): part of, IEA; IBA
